Organism: Homo sapiens
Source: miEAA, miRTarBase mature

microRNAs (1):
- hsa-miR-335-5p

microRNA set: DRICH1
